GO term: mitotic spindle midzone
Species: Saccharomyces cerevisiae S288C
Database: Gene Ontology annotations
Description: The area in the center of the anaphase spindle consisting of microtubules, microtubule bundling factors and kinesin motors where the spindle microtubules from opposite poles overlap in an antiparallel manner.
Identifier: GO:1990023
Parent terms: is a spindle midzone; part of mitotic spindle
Aspect: cellular component
Evidence codes: IBA biological aspect of ancestor; IDA direct assay; IEA electronic annotation

Genes annotated directly (5):
- ASE1 (Ase1p): is active in, IBA | located in, IDA PMID:7559759
- CIN8 (kinesin motor protein CIN8): is active in, IDA PMID:16533946
- DAD2 (Dad2p): is active in, IBA
- KIP3 (tubulin-dependent ATPase KIP3): is active in, IDA PMID:16533946; IBA | located in, IEA
- STU1 (Stu1p): is active in, IBA | located in, IDA (existence overlaps mitotic anaphase) PMID:19952112
